membrane fusion
Saccharomyces cerevisiae S288C, Gene Ontology annotations

The membrane organization process that joins two lipid bilayers to form a single membrane.

Identifier: GO:0061025
Synonyms: cellular membrane fusion
Parent terms: is a membrane organization
Child terms with annotated genes: organelle membrane fusion (47)
Aspect: biological process
Evidence codes: IBA biological aspect of ancestor; IDA direct assay; IEA electronic annotation; IMP mutant phenotype

Genes annotated directly (4):
- ATG23 (Atg23p): acts upstream of or within negative effect, IMP (part of Golgi vesicle transport) PMID:42477132
- ATG8 (ubiquitin-like protein ATG8): involved in, IDA PMID:17632063; IMP PMID:17632063
- MSO1 (Mso1p): involved in, IMP PMID:16030256
- USO1 (Uso1p): involved in, IBA

Genes annotated directly: involved in, IEA (9):
- BET1 (Bet1p)
- CSS1 (Css1p)
- MGM1 (dynamin-related GTPase MGM1)
- SEC9 (Sec9p)
- SFT1 (Sft1p)
- SPO20 (Spo20p)
- UFE1 (Ufe1p)
- VAM7 (Vam7p)
- VTI1 (v-SNARE protein VTI1)

Further genes annotated to more specific terms (39):
BOI1, BOI2, BOS1, BRL1, BRR6, CDC48, GOS1, KAR5, NPL3, NYV1, PEP12, PEP7, PRM3, SAC1, SEC17, SEC18, SEC20, SEC22, SEC4, SED5, SEY1, SLY1, SNC1, SNC2, SSO1,
SSO2, STT4, SYN8, TLG1, TLG2, USE1, VAM3, VPS33, VPS41, VPS45, VPS8, YIP1, YKT6, YPT1
